synostosis of metacarpals/metatarsals
Homo sapiens, Harmonizome dataset HPO Gene-Disease Associations

Link: http://compbio.charite.de/hpoweb/showterm?id=HP:0100265
Set type: phenotype
Association: gene-phenotype associations by mapping disease genes to disease phenotypes
Measurement: association by data aggregation

Genes (7):
HOXD13 FBLN1 NOG FGF9 FGF16 SMOC1 SALL1
